allergic asthma
Caenorhabditis elegans, Alliance of Genome Resources disease annotations

An extrinsic asthma that is characterized by symptoms that are triggered by an allergic reaction caused by inhaled allergens such as dust mite allergen, pet dander, pollen and mold. The disease has symptom coughing, has symptom wheezing, has symptom shortness of breath or has symptom rapid breathing, and has symptom chest tightness.

Identifier: DOID:9415
Synonyms: extrinsic asthma with acute exacerbation; extrinsic asthma with status asthmaticus
Parent terms: is a respiratory allergy; is a extrinsic asthma
Evidence codes: IEA electronic annotation

Associated genes (50):
- gst-4 (Glutathione S-transferase 4): implicated via orthology, IEA based on HPGDS (Hsa)
- gst-15 (glutathione transferase): implicated via orthology, IEA based on HPGDS (Hsa)
- gst-2 (Glutathione S-transferase 2): implicated via orthology, IEA based on HPGDS (Hsa)
- gst-18 (glutathione transferase): implicated via orthology, IEA based on HPGDS (Hsa)
- acy-1 (adenylate cyclase): implicated via orthology, IEA based on ADCY9 (Hsa) | marker via orthology, IEA based on Adcy9 (Rno)
- gst-27 (glutathione transferase): implicated via orthology, IEA based on HPGDS (Hsa)
- gst-29 (glutathione transferase): implicated via orthology, IEA based on HPGDS (Hsa)
- gst-28 (glutathione transferase): implicated via orthology, IEA based on HPGDS (Hsa)
- gst-14 (glutathione transferase): implicated via orthology, IEA based on HPGDS (Hsa)
- skpo-1 (Peroxidase skpo-1): marker via orthology, IEA based on EPX (Hsa)
- gst-35 (glutathione transferase): implicated via orthology, IEA based on HPGDS (Hsa)
- tbx-33 (Putative T-box protein 33): implicated via orthology, IEA based on TBX21 (Hsa)
- gst-38 (glutathione transferase): implicated via orthology, IEA based on HPGDS (Hsa)
- rme-4 (UDENN domain-containing protein): implicated via orthology, IEA based on DENND1B (Hsa)
- gst-30 (glutathione transferase): implicated via orthology, IEA based on HPGDS (Hsa)
- gst-17 (glutathione transferase): implicated via orthology, IEA based on HPGDS (Hsa)
- gst-9 (putative glutathione S-transferase 9): implicated via orthology, IEA based on HPGDS (Hsa)
- gst-5 (glutathione transferase;putative glutathione S-transferase 5): implicated via orthology, IEA based on HPGDS (Hsa)
- gst-31 (glutathione transferase): implicated via orthology, IEA based on HPGDS (Hsa)
- gst-26 (glutathione transferase): implicated via orthology, IEA based on HPGDS (Hsa)
- F25D1.3 (Interleukin-17): marker via orthology, IEA based on IL17F (Hsa)
- gst-3 (Glutathione S-transferase 3): implicated via orthology, IEA based on HPGDS (Hsa)
- gst-11 (glutathione transferase): implicated via orthology, IEA based on HPGDS (Hsa)
- gst-19 (glutathione transferase): implicated via orthology, IEA based on HPGDS (Hsa)
- gst-24 (glutathione transferase): implicated via orthology, IEA based on HPGDS (Hsa)
- trpa-1 (Ion transport domain-containing protein;Transient receptor potential cation channel subfamily A member 1 homolog): implicated via orthology, IEA based on Trpa1 (Rno)
- osm-9 (Ion transport domain-containing protein): implicated via orthology, IEA based on Trpv1 (Rno)
- skpo-2 (peroxidase): marker via orthology, IEA based on EPX (Hsa)
- gst-32 (glutathione transferase): implicated via orthology, IEA based on HPGDS (Hsa)
- mlt-7 (Peroxidase mlt-7 light chain): marker via orthology, IEA based on EPX (Hsa)
- gst-7 (putative glutathione S-transferase 7): implicated via orthology, IEA based on HPGDS (Hsa)
- gst-22 (glutathione transferase): implicated via orthology, IEA based on HPGDS (Hsa)
- Y45F10D.7 (Small-subunit processome Utp21 domain-containing protein): implicated via orthology, IEA based on WDR36 (Hsa)
- gst-37 (glutathione transferase): implicated via orthology, IEA based on HPGDS (Hsa)
- ced-9 (Apoptosis regulator ced-9): marker via orthology, IEA based on Bcl2 (Rno)
- gst-12 (glutathione transferase): implicated via orthology, IEA based on HPGDS (Hsa)
- pgap-3 (Post-GPI attachment to proteins factor 3): implicated via orthology, IEA based on PGAP3 (Hsa)
- pde-4 (Phosphodiesterase;putative 3',5'-cyclic-AMP phosphodiesterase pde-4): marker via orthology, IEA based on Pde4d (Rno)
- gst-21 (glutathione transferase): implicated via orthology, IEA based on HPGDS (Hsa)
- gst-8 (putative glutathione S-transferase 8): implicated via orthology, IEA based on HPGDS (Hsa)
- gst-16 (glutathione transferase): implicated via orthology, IEA based on HPGDS (Hsa)
- gst-34 (glutathione transferase): implicated via orthology, IEA based on HPGDS (Hsa)
- ocr-4 (Ion transport domain-containing protein): implicated via orthology, IEA based on Trpv1 (Rno)
- ocr-1 (ANK_REP_REGION domain-containing protein;Ion transport domain-containing protein): implicated via orthology, IEA based on Trpv1 (Rno)
- gst-39 (glutathione transferase): implicated via orthology, IEA based on HPGDS (Hsa)
- gst-13 (glutathione transferase): implicated via orthology, IEA based on HPGDS (Hsa)
- gst-33 (glutathione transferase): implicated via orthology, IEA based on HPGDS (Hsa)
- gst-20 (glutathione transferase): implicated via orthology, IEA based on HPGDS (Hsa)
- gst-6 (putative glutathione S-transferase 6): implicated via orthology, IEA based on HPGDS (Hsa)
- cht-1 (putative endochitinase): marker via orthology, IEA based on CHIT1 (Hsa) | implicated via orthology, IEA based on CHIT1 (Hsa)
